Organism: Mus musculus
Source: singleCellBase
Tissue: Intestine

Markers, PMID 32084389 (2):
Cd81, Grem1

Cell type: Lo-1 cells, Intestine
Papers: Distinct Mesenchymal Cell Populations Generate the Essential Intestinal BMP Signaling Gradient
